Organism: Caenorhabditis elegans
Source: WormEnrichr library Coexpression Predicted GO Molecular Function 2018
Set type: genes predicted for the term from their co-expression with genes already linked to it

Genes (92):
- rcor-1 (REST corepressor rcor-1)
- glh-3 (ATP-dependent RNA helicase glh-3)
- dscc-1 (Sister chromatid cohesion protein DCC1)
- wago-1 (Argonaute protein wago-1)
- aap-1 (SH2 domain-containing protein)
- gld-3 (Defective in germ line development protein 3)
- cas-2 (C-CAP/cofactor C-like domain-containing protein)
- rde-4 (DRBM domain-containing protein)
- drsh-1 (Ribonuclease 3)
- tbp-1 (TATA-box-binding protein)
- glp-1 (glp-1/Notch intracellular domain)
- msh-2 (DNA mismatch repair proteins mutS family domain-containing protein)
- cpb-3 (Cytoplasmic polyadenylation element-binding protein 3)
- atx-3 (Ataxin-3 homolog)
- rad-51 (DNA repair protein RAD51 homolog)
- K12D12.5 (RNase H domain-containing protein)
- tdpt-1 (5'-tyrosyl-DNA phosphodiesterase)
- him-3 (HORMA domain-containing protein)
- cyk-4 (Rac GTPase-activating protein 1)
- ythc-2 (putative ATP-dependent RNA helicase spindle-E)
- apc-1 (Anaphase-promoting complex subunit 1)
- nse-1 (Phorbol-ester/DAG-type domain-containing protein)
- dut-1 (dUTP diphosphatase)
- such-1 (Suppressor of spindle checkpoint defect 1)
- him-6 (RecQ-like DNA helicase blm-1)
- athp-2 (Bromodomain adjacent to zinc finger domain protein 1A)
- mes-1 (Protein mes-1)
- pig-1 (Maternal embryonic leucine zipper kinase)
- pold-1 (DNA polymerase delta catalytic subunit)
- taf-6.1 (TAF (TBP-associated transcription factor) family;TAF6 C-terminal HEAT repeat domain-containing protein;Transcription initiation factor TFIID subunit 6)
- wdr-4 (tRNA (guanine-N(7)-)-methyltransferase non-catalytic subunit)
- msh-6 (DNA mismatch repair protein)
- daf-18 (Phosphatidylinositol 3,4,5-trisphosphate 3-phosphatase and dual-specificity protein phosphatase daf-18)
- xpb-1 (General transcription and DNA repair factor IIH helicase/translocase subunit XPB)
- hira-1 (Protein HIRA;Protein HIRA-like C-terminal domain-containing protein)
- exo-3 (DNA-(apurinic or apyrimidinic site) endonuclease;exodeoxyribonuclease III)
- pole-1 (DNA polymerase epsilon catalytic subunit)
- F52B5.2 (Protein kinase domain-containing protein)
- polh-1 (DNA polymerase eta)
- spn-4 (RRM domain-containing protein)
- plk-1 (Serine/threonine-protein kinase plk-1)
- exo-1 (Exonuclease 1)
- inx-22 (Innexin)
- lex-1 (Tat-binding homolog 7)
- air-1 (Aurora kinase)
- tim-1 (Protein timeless homolog)
- hpr-17 (uncharacterized protein)
- Y49F6B.9 (RBR-type E3 ubiquitin transferase)
- cdc-25.1 (M-phase inducer phosphatase cdc-25.1)
- F55A11.4 (EF-hand domain-containing protein)
- sep-1 (Separin homolog sep-1)
- cpna-3 (VWFA domain-containing protein)
- cyb-2.2 (Cyclin N-terminal domain-containing protein)
- mcm-10 (Protein MCM10 homolog)
- tbc-2 (PH domain-containing protein)
- hop-1 (Presenilin hop-1)
- samp-1 (Transmembrane protein 201 homolog)
- mex-6 (Zinc finger protein mex-6)
- snpc-1.2 (SNAPc (Small Nuclear RNA Activating Complex) homolog)
- mig-5 (Segment polarity protein dishevelled homolog mig-5)
- scc-1 (Sister chromatid cohesion protein 1)
- rga-3 (Rho-GAP domain-containing protein)
- lag-1 (Suppressor of hairless protein homolog)
- mex-5 (Zinc finger protein mex-5)
- rpb-3 (DNA-directed RNA polymerase RpoA/D/Rpb3-type domain-containing protein)
- npp-19 (Nucleoporin NUP35)
- ufd-3 (PUL domain-containing protein;Ubiquitin fusion degradation protein 3 homolog)
- cku-70 (Ku domain-containing protein)
- wee-1.3 (Membrane-associated tyrosine- and threonine-specific cdc2-inhibitory kinase wee-1.3)
- puf-6 (Pumilio domain-containing protein 6)
- orc-1 (Origin recognition complex subunit 1)
- pos-1 (RNA-binding protein pos-1)
- npp-10 (Nuclear pore complex protein Nup98)
- F52C6.3 (Ubiquitin-like domain-containing protein)
- mes-4 (Histone-lysine N-methyltransferase mes-4)
- rtel-1 (Regulator of telomere elongation helicase 1 homolog)
- C17G10.1 (uS12 prolyl 3-hydroxylase)
- pgap-1 (GPI inositol-deacylase)
- mut-7 (Exonuclease mut-7)
- zipt-7.1 (Zinc transporter zipt-7.1)
- smgl-2 (ATP-dependent RNA helicase DHX34)
- com-1 (DNA endonuclease activator Ctp1 C-terminal domain-containing protein)
- dna-2 (DNA replication ATP-dependent helicase/nuclease DNA2)
- mre-11 (Double-strand break repair protein mre-11)
- chl-1 (ATP-dependent DNA helicase chl-1)
- taf-11.3 (Transcription initiation factor TFIID subunit 11)
- ari-1.4 (Ariadne domain-containing protein;RBR-type E3 ubiquitin transferase)
- ddx-35 (putative ATP-dependent RNA helicase DHX35 homolog)
- C01G5.5 (NADP-dependent oxidoreductase domain-containing protein)
- pash-1 (DRBM domain-containing protein)
- usp-46 (Ubiquitin carboxyl-terminal hydrolase 46)
- cec-10 (Chromo domain-containing protein)

Gene list: 3'-5'-exoribonuclease activity (GO:0000175)
